Disease: split hand-foot malformation 1 with sensorineural hearing loss
Species: Rattus norvegicus
Database: Rat Genome Database disease ontology annotations
Description: A split-hand/foot malformation characterized by split-hand/foot malformation and sensorineural hearing impairment that has material basis in homozygous mutation in the DLX5 gene on chromosome 7q21.
Identifier: DOID:0090024
Synonyms: congenital deafness and split hands and feet; congenital deafness with split hands and feet; SHFM1D; split-hand/foot malformation 1 with sensorineural hearing loss, autosomal recessive
Parent terms: is a autosomal recessive disease; is a split hand-foot malformation; is a sensorineural hearing loss; is a Congenital Foot Deformities; is a Congenital Hand Deformities
Evidence codes: ISO sequence orthology

Genes annotated directly (1):
- Dlx5 (distal-less homeobox 5): ISO from CTD; ISO from OMIM; ISO from ClinVar PMID:25741868
